LHX5 (Homo sapiens): relations recorded in curated interaction databases

LHX5 interacts with CASP6 (IntAct) [PMID 32814053]; CCK (IntAct) [PMID 32814053]; COQ8A (IntAct) [PMID 32814053]; DMWD (IntAct) [PMID 32814053]; FGFR3 (IntAct) [PMID 32814053]; GRIN2C (IntAct) [PMID 32814053]; GSN (IntAct) [PMID 32814053]; HIP1 (IntAct) [PMID 32814053]; HLA-A (IntAct) [PMID 32814053]; HTT (IntAct) [PMID 32814053]; KAT5 (IntAct) [PMID 32814053]; LAMP2 (IntAct) [PMID 32814053]; LMO3 (IntAct) [PMID 32814053]; PEX26 (IntAct) [PMID 32814053]; PPIB (IntAct) [PMID 32814053]; PRPF40A (IntAct) [PMID 32814053]; RAN (IntAct) [PMID 32814053]; SETDB1 (IntAct) [PMID 32814053]; SNCA (IntAct) [PMID 32814053]; SPRED1 (IntAct) [PMID 32814053]; TSC1 (IntAct) [PMID 32814053]; UBQLN1 (IntAct) [PMID 32814053]; UQCRC2 (IntAct) [PMID 32814053]; YWHAG (IntAct) [PMID 32814053].